abnormal subplate morphology
Mus musculus, Mouse Genome Informatics, Mammalian Phenotype annotations of single-gene genotypes

any structural anomaly of the transient outer neural tube region that contains the first generated post-mitotic neurons that receive synaptic input from thalamic axons and in turn project axons to the developing cortical plate

Identifier: MP:0008440
Synonyms: abnormal SP morphology
Parent terms: is a abnormal telencephalon development
Child terms with annotated genes: absent subplate (4)

Genes whose perturbation gives this phenotype (5):
- Mapk8ip3 (mitogen-activated protein kinase 8 interacting protein 3): Mapk8ip3<tm1Plhn>/Mapk8ip3<tm1Plhn> PMID:15572149
- Cdk5r1 (cyclin dependent kinase 5, regulatory subunit 1): Cdk5r1<tm1Lht>/Cdk5r1<tm1Lht> PMID:11517264
- Dmrta2 (doublesex and mab-3 related transcription factor like family A2): Dmrta2<tm1Ejbd>/Dmrta2<tm1Ejbd> PMID:22923088
- Zbtb18 (zinc finger and BTB domain containing 18): Zbtb18<tm1Haok>/Zbtb18<tm1Haok> PMID:23395638
- Dab1 (disabled 1): Dab1<tm5Cpr>/Dab1<tm5Cpr> PMID:18981215; Dab1<tm6Cpr>/Dab1<tm6Cpr> PMID:18981215

Further genes annotated to more specific terms (4):
Map1b Tmem94 Top2b Wdfy3
